Transcription factor: SOX10 (SRY-box transcription factor 10)
Species: Homo sapiens
Database: ChEA3 tissue library, endocrine glands
Content: genes co-expressed with the factor in samples of this tissue

Co-expressed genes (300):
TNMD, LOC100421166, APOA4, H3C6, FXYD3, MAB21L1, KERA, PPDPFL, AL022578.1, PXT1, HDC, TRAV4, TRAV26-2, TMPRSS5, H3C11, DIPK1C, AC003002.6, ZNF324B, SGCG, TMPRSS11E, CLCA1, PAX7, RP11-540D14.8, CILP, KLHL38,
PITX2, CTD-2224J9.8, FP325317.1, MYADML2, ROPN1, CAV3, AC067940.1, RP11-475E11.9, BPIFA4P, SOX21, KLF1, CRCT1, FXYD1, HNRNPCL3, AC003002.4, SETP3, OR10AE3P, DEFA4, GTF2F2P2, CYCSP26, LRRC53, SALL4P7, RP11-554D15.2, HNRNPCL4, LONRF2P2,
TLK1P1, SMR3B, CH17-124M20.1, RP11-720N19.1, AC026954.6, GNAT2, BCRP8, ZNRF2P3, SUPT20HL1, FCF1P1, ANKRD34C, SAXO1, RP11-797J4.1, FAM74A3, AC011295.1, TGM7, OR2K2, H2AC10P, ASPN, RP11-54F2.1, AC005077.8, PMS2P7, H1-3, TRAV10, CAPN6,
SMPX, ANKRD34A, APOA5, RP11-382B18.3, CERS3, RBM14-RBM4, SOX2, MYPN, ABRA, RP11-259G18.1, MUC7, H2AC12, ELF5, RP11-311D14.1, ANKRD2, RP4-614C10.1, CTD-2006C1.13, ABCB5, H2AC19, ASB2, RP11-343C2.10, ITPRID1, TRBV10-3, ADRB2, ANGPTL7,
U91328.2, AC004076.9, HRCT1, FOXA1, RP11-336N8.3, BTBD10P2, UCP3, MEOX2, CHRNG, PDE4D, SOX3, RP4-791K14.2, RP11-90E9.1, H2BC21, TREHP1, HOXA13, TRAT1, C2CD4B, BEST3, RP11-573M3.3, MAGED4, APOBEC2, CLC, H2BC8, ICOS,
GSC, HSD11B1, RP11-211G3.2, BNIP3P39, FBXO39, RP11-723O4.6, H2BC7, RPL12P2, LRRC14B, LNP1, CTD-3222D19.2, RNF39, RP11-3K24.3, MYOZ2, RFESD, PMS2CL, H3-7, PACSIN1, MFAP5, H2BC6, TRIM80P, SMTNL2, RTL1, ADRB1, ASB5,
RP11-578F21.1, C12orf42, H2BC20P, SEPTIN7P9, TFAP2B, TULP1, H4C13, LRRC26, LMOD2, CAPNS2, OLFM4, HMGB3P22, DNAJB4, H4C16, DBP, AD000671.6, CDC42P1, RPS6P7, H4C5, SUMO2P17, ENPP7P2, SPRR3, CTC-441N14.4, KRT6B, ANKRD36BP1,
PMS2P2, WNT2, CACNG1, VN1R83P, PI16, AC008694.3, MYL1, SLC26A3, WRAP53, SEMA6C, SLU7, H2BC3, CIMAP1A, RAB4B-EGLN2, RP11-766F14.2, AC092570.3, IL32, NKX2-3, AC018755.18, H2BC15, SNHG33, PCDHB6, RP11-195F19.5, KLF9, AC008268.2,
ATP1A2, MTCO1P48, AC069368.3, KLHL41, RP11-763B22.7, PACSIN3, EGFLAM, TRAV13-1, LIN28AP1, XIRP1, TCAP, ADGRF3, ITM2A, SDR16C5, AL590762.11, SCN7A, CEP83, H2BC10, PERM1, CH17-270A2.2, P2RY13, PKDREJ, TRIM13, ZBED8, HELQ,
UBTFL8, NANOGNBP2, ADCYAP1, MESTP1, GPC3, CTD-2554C21.1, RP1-34B20.21, H2BC11, PCARE, NPM1P24, SDR42E2, RP11-383G6.4, GPD1, ATF1, H4C11, ZGPAT, IRAK3, MFSD8, PKDCC, TNNC2, ACTA1, PMS2P1, TBC1D23, PRPF3, KRT23,
CSKMT, AZGP1, PRR27, MLIP, NPM1P14, GASK1A, NCF1B, RHCG, H2BC14, ZNF8-ERVK3-1, AC004386.4, AC099535.4, C19orf81, SLC5A1, C12orf57, DMBT1, PUS1, NOP58, TRAF6, PLIN5, H1-5, CLDND2, RTL3, RPS2P45, BLTP3A,
ATP6V1B1, PCK1, UCP1, ING1, EEF1A1P2, CSF3, CCR10, EBF1, TMEM107, EIF1AX, TUBA5P, BPIFB2, LDB3, CDH15, RP11-268I9.1, HES1, OVCH2, H2BC16P, H2BC18, TLE4, LPAR6, ZNF586, MYH8, KRT4, ARHGAP11B
